Organism: Homo sapiens
Source: Enrichr library GeneSigDB
Set type: gene signatures transcribed from tables of published papers
Resource: https://pubmed.ncbi.nlm.nih.gov/22110038/

Genes (9):
ADAMTS2, CCL5, CLDN11, CORO1A, CPM, EREG, MUCL1, NR2F1, TENT5A

Gene list: 18338247-SuppTable3B
Study: PMID:18338247
